Gene set: hypothalamus gonadotrophin-releasing hormone neuron development
Species: Danio rerio
Database: FishEnrichr library Phenotype GeneRIF Predicted zscore
Set type: genes predicted for the term from their co-expression with genes already linked to it

Genes (64):
adcyap1b, aicda, appb, asic2, atp6ap2, avpr1ab, bdnf, camk1gb, celf2, clstn1, cxcr2, cyp19a1a, cyp21a2, fgf1a, fgf23, fgf5, galr2b, gcgrb, gdnfa, ghsra, gpr151, hdac9b, hnf1ba, hsp70.3, hsp90aa1.2,
ifng1r, isl1a, kcnip3b, kctd12.1, kif1b, kif5aa, ldb2a, lrp2a, lurap1, msi2b, myo7aa, npas4a, nphs1, nr4a3, nr5a1a, olfm1b, pcdh15a, per2, plxna3, ppm1e, pth4, ren, rtn4r, rxfp1, scube1,
sema6a, sim1a, slc26a6l1, slc4a2a, slit1a, slit2, sox17, stmn4, tafazzin, tcf7l2, tgfbi, tnni1a, zic2a, zic3
